Organism: Saccharomyces cerevisiae S288C
Source: Alliance of Genome Resources disease annotations
Evidence codes: IEA electronic annotation

Associated genes (1):
- COG4 (Golgi transport complex subunit COG4): implicated via orthology, IEA based on COG4 (Hsa), cogc-4 (Cel)

Disease: Saul-Wilson syndrome
A bone development disease characterized by early developmental delay primarily involving speech, distinct facial features, short stature, brachydactyly, clubfoot deformities, cataracts, and microcephaly that has material basis in heterozygous mutation in the COG4 gene on chromosome 16q22.1.
Identifier: DOID:0111673
Synonyms: MICROCEPHALIC OSTEODYSPLASTIC DYSPLASIA; microcephalic osteodysplastic dysplasia, Saul-Wilson type; SWILS
Parent terms: is a autosomal dominant disease; is a osteochondrodysplasia
